Set: HH HAEMATOPOIETIC AND LYMPHOID TISSUE
Species: Homo sapiens
Database: Enrichr library Cancer Cell Line Encyclopedia
Set type: genes highly expressed in a cancer cell line relative to other lines
Resource: https://portals.broadinstitute.org/ccle/home

Genes (263):
AA06, AAA1, ABCD2, ADAMDEC1, ADGRB3, ADGRG5, ADORA3, AICDA, AIMP1, ALOX5AP, ANKRD26P3, AP1AR, APBA1, APOD, ARID5A, ASB15, ASB2, ASIC1, ATP12A, ATP1A4, BATF3, BBS12, BCAS1, BCL11B, BDH2,
BHLHE22, BLK, BTG4, C18orf54, C1orf162, C20orf204, C6orf58, CAMK4, CCDC141, CCDC50, CCL5, CCR4, CCR7, CD160, CD2, CD200R1, CD226, CD247, CD3D, CD3E, CD3G, CD4, CD5, CD6, CDON,
CETP, CFAP57, CHRNA6, CIITA, CISD2, CLEC2D, CLIC2, CMAHP, CNBD1, CNIH2, CNTNAP5, CPA6, CPOX, CRYBB3, CXCL10, CXXC4, CYP1B1-AS1, CYP2A7, CYP3A7, DDHD1, DNAH12, DNAH8, DNAJC5B, DOK2, DPYS,
DRC3, DRC9, EGFEM1P, EIF4E3, EMID1, ENTPD1, EVC2, FANK1, FARS2, FOXP2, GAR1, GBA3, GLB1L3, GPR132, GPR15, GPR27, GPR88, GPRIN3, GRK4, GUCY1A2, HADH, HAND1, HCG22, HHAT, HHLA2,
HIC1, HLA-DPB1, HLA-DQA1, HTR1A, HTT, IFT54, IGKC, IKZF1, IL12A, IL21, IL21R, IL23R, IL2RB, INTS12, IRF4, ITGB1BP1, ITIH4, ITPK1-AS1, JAKMIP1, JAML, JSRP1, KCNH4, KCNIP2, KRTAP5-9, KSR1,
LAG3, LARP7, LEF1, LETM1, LILRA5, LIME1, LINC00158, LINC00184, LINC00515, LINC00905, LOC100129104, LOC100130872, LOC100506268, LOC100506371, LOC100506380, LOC100506459, LOC100506791, LOC100506926, LOC100507162, LOC100507470, LOC387723, LOC401463, LOC494558, LOC653160, LOC728175,
LORICRIN, LPA, LRRC8C-DT, LRRIQ3, MANBA, MAOB, MAP3K20-AS1, MCF2L2, MIIP, MIR155HG, MS4A6E, MSC, MSR1, MYH8, MYO1G, MYO3B, NANOS2, NCALD, NCOA1, NDUFAF7, NFKB1, NIM1K, NINJ2, NKAIN2, NLRP1,
NLRP9, NOL4, NRG2, NSMCE2, OPRK1, OR10C1, OR10J1, OR7C1, PASD1, PDE4A, PHF2P1, PLG, PPP3CC, PRDM10, PRDM2, PRL, PROK2, PSMA8, PTPRN2, RBM26-AS1, RBPJ, RGS1, RGS9, RORB, S1PR1,
SEC24B, SELL, SIK3, SKAP1, SLA, SLC39A8, SLC9A9, SLC9B1, SLC9B2, SMG6, SNX20, SNX4, SOX9-AS1, SP140, SPMIP3, STIMATE, STPG4, STRN, STX11, TBX22, TCAM1P, TCAP, TEX13A, TEX14, TG,
THEMIS, TIFA, TIGIT, TMEM71, TNFRSF1B, TNFRSF25, TNFRSF8, TNFSF14, TNIK, TP63, TPRG1, TPTE2P6, TRAC, TRAF1, TRAV13-2, TRPM6, TSKS, TSPAN33, TTN, TTTY11, TUBA3C, UBASH3A, UBE2D3, UGT2B17, UNC13C,
USP12, UTS2B, VCAM1, VSTM2L, WDR48, WWOX, XK, ZAP70, ZBTB32, ZBTB37, ZC2HC1B, ZC3H12D, ZNF831
